MIR210HG (MIR210 host gene)
Homo sapiens, LncTarD

Positively regulated targets (2):
- HIF1A (hypoxia inducible factor 1 subunit alpha): Ovarian cancer, interact with protein, epithelial to mesenchymal transition(+);angiogenesis(+); PMID 34900667
- MUC1 (mucin 1, cell surface associated): Breast cancer, ceRNA(miR-1226-3p), cell invasion(+);cell metastasis(+); PMID 31399552

Negatively regulated targets (2):
- MIR503 (microRNA 503): Osteosarcoma, sponge, cell invasion(+);cell metastasis(+); PMID 28972855
- FOXO6 (forkhead box O6): Hepatoblastoma, ceRNA(miR-608), cell proliferation(+);cell migration(+);cell invasion(+);tumor growth(+); PMID 34918962

Targets, other relation (1):
- OCT1: Glioblastoma, interact with protein, cancer progression(+); PMID 34897892
